Gene list: 19377508-SuppTable2
Species: Homo sapiens
Database: Harmonizome dataset GeneSigDB Published Gene Signatures
Study: PMID:19377508
Link: http://genesigdb.org/genesigdb/signaturedetail.jsp?signatureId=19377508-SuppTable2
Set type: PubMedID
Association: gene-PubMedID associations by PubMedID of publication reporting gene signature
Measurement: association by data aggregation

Genes (77):
ACP1, ADTRP, ARHGAP17, ARHGAP24, BATF, BCL2, BCL2A1, BCL2L1, BLNK, BMF, BMI1, CCDC50, CCL22, CCND2, CCR7, CD40, CD44, CD83, CDC37, CSNK1E, CYB5R2, DCTD, DRC9, EGR1, EHHADH,
ENTPD1, ETV6, FOXC1, FOXP1, FUT8, GOT2, ICAM1, IGHG1, IL10RA, IL10RB, IL16, IL2RA, IL6, IL7, IRF4, KCNA3, KIAA1217, LITAF, LTA, MAP2K5, MAP3K14, MAPK4, MAPKAPK3, MARCKS, MCL1,
MGST1, NCF2, NFKB2, NFKBIA, NFKBIZ, PAK1, PARVB, PDE2A, PDE4B, PHACTR2, PIM1, PIM2, PTPN1, PTPN2, RUNX1, SH3BP5, SLC2A1, SMAD4, SP140, SPIB, STAT3, TBL1XR1, TCF4, TGFBR2, TICAM2,
TRAF1, TRAF2
